Gene list: Neuromuscular Inhibition
Species: Homo sapiens
Database: Harmonizome dataset DisGeNET Gene-Disease Associations
Link: https://www.disgenet.org/browser/0/1/0/C0234119
Set type: disease
Association: gene-disease associations curated from genetic association studies
Measurement: genetic association by data aggregation from genome-wide association and other genetic association studies

Genes (67):
ABCC9, ACHE, ACTB, ADIPOQ, ADRB3, AGTR1, ALPP, APLN, ASRGL1, ATP2A1, ATRNL1, AXL, BCHE, CACNA1S, CAD, CCDC6, CCL27, CD59, CLCN1, CRH, CRP, CTH, CXCL8, DNAH8, EDN1,
F9, GAL, GGT1, GGTLC3, HSPB6, IAPP, IL6, INTU, KBTBD13, KCNMA1, MSR1, MTA2, MYLK, NAT10, NOS3, NPPC, OPN1SW, PDE3A, PDE4A, PDE5A, PDLIM3, PFKM, PGAM2, PLN, PPP1R12A,
PRKG1, PTCH1, RET, RGS2, RNF111, SCN4A, SFTPD, SLC2A1, SLN, SLPI, SOAT1, TAS1R3, TAS2R38, TNNI3, TPM1, TRPC3, VIP
